Organism: Homo sapiens
Source: CellMarker 2.0
Tissue: Brain
Condition: normal

Marker genes (10):
- BRACHYURY: experiment (PMID 30581079)
- COL1A1 (collagen type I alpha 1 chain): experiment (PMID 33609158)
- DCN (decorin): experiment (PMID 33609158)
- IGFBP5 (insulin like growth factor binding protein 5): experiment (PMID 35084939)
- KCNT2 (potassium sodium-activated channel subfamily T member 2): experiment (PMID 35084939)
- LGALS3 (galectin 3): experiment (PMID 35084939)
- PDGFRA (platelet derived growth factor receptor alpha): experiment (PMID 33609158)
- SNAI1 (snail family transcriptional repressor 1): experiment (PMID 33711266)
- THY1 (Thy-1 cell surface antigen): experiment (PMID 30581079)
- VIM (vimentin): experiment (PMID 33711266)

Cell type: Fibroblast, Brain
Cell Ontology: CL:0000057
Papers: Identification of Embryonic Neural Plate Border Stem Cells and Their Generation by Direct Reprogramming from Adult Human Blood Cells. Cell stem cell 2019 (PMID 30581079) | Distinct amyloid-β and tau-associated microglia profiles in Alzheimer's disease. Acta neuropathologica 2021 (PMID 33609158) | Decoding Neuronal Diversification by Multiplexed Single-cell RNA-Seq. Stem cell reports 2021 (PMID 33711266) | A single-cell atlas of the normal and malformed human brain vasculature. Science (New York, N.Y.) 2022 (PMID 35084939)
